Organism: Homo sapiens
Source: Harmonizome dataset GeneRIF Biological Term Annotations
Set type: biological term
Association: gene-biological term associations from literature-supported statements describing functions of genes
Measurement: association by literature curation

Genes (26):
NOS2, PQBP1, APBA1, PSEN1, IGFBP3, ILF3, PEX2, SYK, MECP2, GJB2, NGFR, CNDP2, AMH, FRA11A, PTGS2, RBP4, SULT1E1, ILF2, ROR2, FMR1, IGSF11, PAPSS1, CFLAR, MYCN, ADORA2B,
LPL

Gene set: retarded
